Disease: congenital amegakaryocytic thrombocytopenia 2
Species: Rattus norvegicus
Database: Rat Genome Database disease ontology annotations
Description: A thrombocytopenia characterized by thrombocytopenia with progression to pancytopenia, aplastic anemia, and bone marrow failure that has material basis in homozygous mutation in the THPO gene on chromosome 3q27.
Identifier: DOID:0061002
Synonyms: CAMT2
Parent terms: is a congenital amegakaryocytic thrombocytopenia
Evidence codes: ISO sequence orthology

Genes annotated directly (1):
- Thpol1 (thrombopoietin like 1): ISO from OMIM; ISO from ClinVar PMID:25741868
